Organism: Candida albicans SC5314
Source: Gene Ontology annotations
Aspect: molecular function
Evidence codes: IBA biological aspect of ancestor; IGI genetic interaction

Genes annotated directly (4):
- ERB1 (Erb1p): enables, IBA
- RPP1A (ribosomal protein P1): enables, IBA
- RPP1B (ribosomal protein P1 beta): enables, IBA
- TSR1 (Tsr1p): enables, IGI with SGD:S000002218 PMID:20949076

Further genes annotated to more specific terms (28):
- MRS7 (Mrs7p)
- CAALFM_C105360CA (non-canonical poly(A) polymerase)
- CAALFM_CR07080WA (translation initiation factor 6)
- SEC61 (translocon subunit)
- CAALFM_CR01820WA (uncharacterized protein)
- RIA1 (GTPase)
- RLI1 (Fe-S cluster-binding ribosome biosynthesis protein)
- SRP101 (Signal recognition particle receptor subunit alpha)
- ZUO1 (zuotin)
- CAALFM_C306050CA (uncharacterized protein)
- CAALFM_C102430CA (uncharacterized protein)
- TIF3 (Tif3p)
- ASC1 (40S ribosomal protein RACK1)
- CAALFM_C206200CA (GTPase)
- CAALFM_C601350WA (E3 ubiquitin-protein ligase)
- SSH1 (Ssh1p)
- SNL1 (Snl1p)
- SUI1 (translation initiation factor eIF1)
- CAALFM_C602470WA (signal recognition particle subunit)
- CAALFM_C306970WA (signal recognition particle subunit)
- RIX7 (putative AAA family ATPase)
- EFT2 (elongation factor 2)
- CAALFM_CR10810CA (uncharacterized protein)
- SUI2 (translation initiation factor eIF2 subunit alpha)
- CAALFM_C502390CA (uncharacterized protein)
- SMB1
- NMD3 (ribosome-binding protein)
- CAALFM_CR03950WA (uncharacterized protein)

GO term: ribonucleoprotein complex binding
Binding to a complex of RNA and protein.
Identifier: GO:0043021
Synonyms: protein-RNA complex binding; ribonucleoprotein binding; RNP binding
Parent terms: is a protein-containing complex binding
Child terms with annotated genes: signal recognition particle binding (4); ribosome binding (22); snRNP binding (1); preribosome binding (1)
